# retinal ganglion cell axon guidance (GO:0031290)

Organism: Danio rerio
Source: FishEnrichr library GO Biological Process 2018
Set type: genes annotated to a Gene Ontology biological process

Genes (38):
lamc1, lamb1a, cxcl12a, dzip1, tenm3, cyfip2, apc, mmp2, boc, mmp14a, rbpms2a, gli1, disp1, lama1, slc35b2, sema3d, lhx2b, gdf6a, robo2, fgf19, ext2, cxcl12b, extl3, rb1, col4a5,
adcy1b, ptch2, cdh11, top2b, slbp, adcy8, smo, alcamb, ndr2, gli2a, cxcr4b, rbpms2b, mycbp2
